# tripeptidyl-peptidase activity

Organism: Macaca mulatta
Source: Gene Ontology annotations
Aspect: molecular function
Evidence codes: IBA biological aspect of ancestor; IEA electronic annotation

Catalysis of the release of an N-terminal tripeptide from a polypeptide.

Genes annotated directly (4):
- ACE (angiotensin I converting enzyme): enables, IEA
- DPP4 (dipeptidyl peptidase 4): enables, IEA
- TPP1 (tripeptidyl peptidase 1): enables, IBA; IEA
- TPP2 (tripeptidyl peptidase 2): enables, IEA

Identifier: GO:0008240
Parent terms: is a serine-type exopeptidase activity
